Organism: Drosophila melanogaster
Source: Alliance of Genome Resources curated wild-type expression

Genes expressed here (10):
- eya (eyes absent): (embryonic stage 17(iii), immunohistochemistry) PMID:17298176; (embryonic stage 16, immunohistochemistry) PMID:17298176; 6 more
- svp (seven up): (embryonic stage 15, immunohistochemistry) PMID:22071101
- ap (apterous): (embryonic stage 16, in situ reporter) PMID:17298176; (larval stage, in situ reporter) PMID:17298176
- kn (knot): (embryonic stage 17(ii), immunohistochemistry) PMID:17298176; (embryonic stage 17(iii), immunohistochemistry) PMID:17298176; 6 more
- dimm (dimmed): (larval stage, immunohistochemistry) PMID:17298176; (third instar larval stage, in situ reporter) PMID:16870731; 4 more
- FMRFa (FMRFamide): (larval stage, immunohistochemistry) PMID:17298176
- Dop1R1 (Dopamine 1-like receptor 1): (larval stage, immunohistochemistry) PMID:17298176
- Nplp1 (Neuropeptide-like precursor 1): (larval stage, immunohistochemistry) PMID:17298176; (embryonic stage 17, immunohistochemistry) PMID:22241838; 1 more
- Phm (Peptidylglycine-alpha-hydroxylating monooxygenase): (first instar larval stage, immunohistochemistry) PMID:15748845; (third instar larval stage, immunohistochemistry) PMID:16870731
- klu (klumpfuss): (embryonic stage 12, immunohistochemistry) PMID:23633512

Structure: apterous-expressing neuron of the lateral cluster of the thorax Ap1
Apterous-expressing neuron of the lateral cluster that expresses Nplp1 and is the first neuron of the cluster to be generated, at embryonic stage 13 (Baumgardt et al., 2007; Baumgardt et al., 2009).
Identifier: FBbt:00110869
Synonyms: Ap1 neuron; Ap1/Nplp1 neuron; Tv1 neuron; Tvb neuron
Parent terms: is a larval neurosecretory neuron; is a apterous-expressing neuron of the lateral cluster of the thorax
